# ZFP36L1

Organism: Homo sapiens
Source: Harmonizome dataset Pathway Commons Protein-Protein Interactions
Set type: interacting protein
Association: protein-protein associations from low-throughput or high-throughput protein-protein interaction data
Measurement: association by data aggregation

ZFP36 ring finger protein-like 1. This gene is a member of the TIS11 family of early response genes, which are induced by various agonists such as the phorbol ester TPA and the polypeptide mitogen EGF. This gene is well conserved across species and has a promoter that contains motifs seen in other early-response genes. The encoded protein contains a distinguishing putative zinc finger domain with a repeating cys-his motif. This putative nuclear transcription factor most likely functions in regulating the response to growth factors. Alternatively spliced transcript variants encoding different isoforms have been found for this gene. [provided by RefSeq, Sep 2011] (NCBI Entrez Gene Database, 677)

Genes (15):
- AKT1 (AKT serine/threonine kinase 1)
- ACD (ACD shelterin complex subunit and telomerase recruitment factor)
- RBM8A (RNA binding motif protein 8A)
- YWHAB (tyrosine 3-monooxygenase/tryptophan 5-monooxygenase activation protein beta)
- TINF2 (TERF1 interacting nuclear factor 2)
- ELAVL1 (ELAV like RNA binding protein 1)
- TAF1 (TATA-box binding protein associated factor 1)
- POT1 (protection of telomeres 1)
- TERF1 (telomeric repeat binding factor 1)
- MAPK14 (mitogen-activated protein kinase 14)
- PAFAH1B2 (platelet activating factor acetylhydrolase 1b catalytic subunit 2)
- UBC (ubiquitin C)
- E2F1 (E2F transcription factor 1)
- YWHAZ (tyrosine 3-monooxygenase/tryptophan 5-monooxygenase activation protein zeta)
- MAPKAPK2 (MAPK activated protein kinase 2)

Link: http://www.ncbi.nlm.nih.gov/gene/677
